# NUAK1 (NUAK family kinase 1)

Organism: Homo sapiens
Source: KEA3, PhosD.All library
Content: substrates predicted by PhosD

Predicted substrates (248):
ABL1, AKAP13, AKT1, AKT2, ANK2, ANKRD2, APC, ARAF, ARID1A, ARIH2, ATM, ATR, ATXN10, AURKA, AURKB, BARD1, BMI1, BMX, BRAF, BRCA1, BTK, CAMKK2, CASP10, CASP3, CASP6,
CASP7, CASP8, CDK1, CDK16, CDK2, CDK4, CDK5, CDK7, CDK8, CDK9, CDKN2A, CDKN2C, CEBPZ, CFLAR, CHD3, CHEK1, CHEK2, CHUK, CILK1, CLK3, CLTC, COP1, CSE1L, CSK, CSNK1A1,
CSNK1D, CSNK1E, CSNK2A1, CUL7, CUL9, DAPK1, DAPK3, DAXX, DCAF1, DCUN1D1, DMPK, DYRK1A, DYRK1B, EEF2K, EGFR, EHMT1, EHMT2, EIF2AK2, EIF2S1, EPHA3, ERBB4, EWSR1, FEM1B, FGFR1, FMNL1,
FYN, GNA12, GNA13, GRK2, GSK3A, GSK3B, HIPK1, HIPK2, HIPK3, HMGB1, HTT, HUWE1, IFI16, IGF1R, IKBKB, ILK, JAK2, KAT6A, KMT2C, KPNA2, KPNA3, KPNA4, KPNB1, LATS1, LATS2,
LCK, LIMK1, LRRK2, LRSAM1, LYN, MAP3K1, MAP3K3, MAP3K5, MAPK1, MAPK10, MAPK11, MAPK14, MAPK3, MAPK6, MAPK7, MAPK8, MAPK9, MAPKAPK5, MARK1, MAST2, MDM4, MKRN1, MKRN3, MNAT1, MNDA,
MSL2, MTOR, MUL1, MYBBP1A, NABP2, NEK9, NFKB1, NFKB2, NFKBIA, NLK, NOC2L, NOTCH4, NUAK1, NUAK2, NUB1, PAIP1, PAK2, PBK, PDPK1, PHKG2, PKP4, PLK1, PLK3, PML, PPP1R12A,
PPP1R12B, PPP1R12C, PPP1R13B, PPP1R13L, PPP2R1A, PPP2R1B, PPP2R5A, PPP2R5B, PPP2R5C, PPP2R5D, PPP2R5E, PRKAA1, PRKACB, PRKACG, PRKCA, PRKCB, PRKCD, PRKCE, PRKCZ, PRKD1, PRKDC, PRKG1, PSMD10, PSMD2, PTK2,
RAD23A, RAF1, RANBP2, RBX1, RCHY1, RELA, RFFL, RFWD3, RING1, RIPK3, RNF128, RNF2, RNF20, RNF34, RNF39, ROCK1, ROCK2, RPA1, RPA2, RPA3, RPL8, RUNX2, RYBP, RYK, SIK1,
SMARCD1, SMARCD2, SQSTM1, SRC, SRPK1, STAT3, STAT6, STK11, STK24, STK25, STK3, STK4, SUPT6H, SYVN1, TBP, TEC, TLK1, TNK2, TNRC6B, TOPORS, TP53, TP53BP2, TP53RK, TP63, TP73,
TRAF6, TRIM24, TRIM27, TRIM28, TRIM39, TRIM46, TRIM55, TRIM59, TRIM8, TRRAP, TTK, UBE2K, UHRF1, UHRF2, USP9X, VRK1, VRK2, WNK1, XIAP, XPO1, YBX1, ZMYND11, ZRANB1
